# guanyl-nucleotide exchange factor activity

Organism: Nakaseomyces glabratus CBS 138
Source: Gene Ontology annotations
Aspect: molecular function
Evidence codes: IEA electronic annotation

Stimulates the exchange of GDP to GTP on a signaling GTPase, changing its conformation to its active form. Guanine nucleotide exchange factors (GEFs) act by stimulating the release of guanosine diphosphate (GDP) to allow binding of guanosine triphosphate (GTP), which is more abundant in the cell under normal cellular physiological conditions.

Genes annotated directly: enables, IEA (11):
- CAGL0G09669g
- PFY1 (profilin)
- CAGL0B04851g
- CAGL0D06512g
- BUD5 (Ras family guanine nucleotide exchange factor BUD5)
- CAGL0G06226g
- CAGL0J03564g
- CAGL0M02079g
- CAGL0J04642g
- CAGL0C01221g
- BEM2 (GTPase-activating protein BEM2)

Identifier: GO:0005085
Synonyms: GDP-dissociation stimulator activity; GDS; GEF; guanyl-nucleotide release factor activity; guanyl-nucleotide releasing factor; Rho guanine nucleotide exchange factor
Parent terms: is a GTPase regulator activity
